Relations of Homo sapiens CSNK1A1L in curated interaction databases, through Pathway Commons

CSNK1A1L interacts with ANKRD49 (BioGRID) [PMID 33961781]; ANLN (BioGRID) [PMID 31586073]; ARHGEF12 (BioGRID) [PMID 33961781]; ARRB2 (IntAct/BioGRID) [PMID 17620599]; ATP12A (BioGRID) [PMID 33961781]; BACH1 (BioGRID) [PMID 33961781]; BTBD9 (BioGRID) [PMID 33961781]; CAPZB (BioGRID) [PMID 35271311]; CBX1 (IntAct/BioGRID) [PMID 20360068]; CEACAM3 (HPRD) [PMID 11708798]; CEBPE (IntAct/BioGRID) [PMID 21988832]; CHMP4B (BioGRID) [PMID 31586073]; CHMP4C (BioGRID) [PMID 31586073]; CIT (BioGRID) [PMID 31586073]; CSNK1A1 (BioGRID) [PMID 33961781]; CUL3 (BioGRID) [PMID 35563538]; DCK (BioGRID) [PMID 36736316]; DVL2 (BioGRID) [PMID 36398662]; ECT2 (BioGRID) [PMID 31586073]; EPM2AIP1 (BioGRID) [PMID 36736316]; FAM170A (IntAct/BioGRID) [PMID 26186194, 28514442, 33961781]; FAM83A (IntAct/BioGRID) [PMID 29789297, 36736316]; FAM83B (IntAct/BioGRID) [PMID 29789297, 33961781]; FAM83C (IntAct) [PMID 29789297]; FAM83D (IntAct/BioGRID) [PMID 29789297, 33961781, 36736316].
CSNK1A1L interacts with FAM83E (IntAct) [PMID 29789297]; FAM83F (IntAct) [PMID 29789297]; FAM83G (IntAct/BioGRID) [PMID 29789297, 33961781]; FAM83H (IntAct/BioGRID) [PMID 29789297, 33961781, 36736316]; FBXW7 (BioGRID) [PMID 25720964]; FKBPL (BioGRID) [PMID 33961781]; GAPVD1 (BioGRID) [PMID 33961781, 36736316]; HMMR (BioGRID) [PMID 33961781, 36736316]; HSCB (IntAct/BioGRID) [PMID 28380382]; JAM2 (IntAct/BioGRID) [PMID 21988832]; JUN (IntAct) [PMID 25609649]; KIF14 (BioGRID) [PMID 31586073]; KIF20A (BioGRID) [PMID 31586073]; KIF23 (BioGRID) [PMID 31586073]; LRP5 (BioGRID) [PMID 33961781]; LRP6 (BioGRID) [PMID 33961781]; MDM4 (BioGRID) [PMID 29523541, 33961781]; MTMR4 (BioGRID) [PMID 28675297]; NFATC1 (BioGRID) [PMID 27637333]; PIP4K2A (BioGRID) [PMID 36736316]; PIP4K2B (BioGRID) [PMID 36736316]; PIP4K2C (BioGRID) [PMID 36736316]; PLEKHG3 (BioGRID) [PMID 33961781]; PPP1R9A (BioGRID) [PMID 33961781]; PPP1R9B (BioGRID) [PMID 33961781].
CSNK1A1L interacts with PRKD1 (IntAct/BioGRID) [PMID 31980649]; PTCH1 (BioGRID) [PMID 26885983]; PXN (IntAct/BioGRID) [PMID 31980649]; RECQL4 (BioGRID) [PMID 29229926]; RPA1 (BioGRID) [PMID 24332808]; RPA2 (BioGRID) [PMID 24332808]; RPA3 (BioGRID) [PMID 24332808]; TNFRSF1A (BioGRID) [PMID 8051045]; TNFRSF1B (BioGRID) [PMID 8051045]; TP53 (BioGRID) [PMID 31152661]; TRIM67 (BioGRID) [PMID 36215168]; VCAM1 (IntAct) [PMID 19738201]; ZDBF2 (BioGRID) [PMID 33961781].